# lung cancer (part 1 of 3)

Organism: Rattus norvegicus
Source: Rat Genome Database disease ontology annotations
Further genes annotated only to more specific terms: 1058
Evidence codes: IAGP association of genotype and phenotype; IEP expression pattern; IMP mutant phenotype; ISO sequence orthology; ISS sequence or structural similarity

A respiratory system cancer that is located in the lung.

Genes annotated directly (514):
- Abca1: ISO from ClinVar PMID:15935359
- Abca4 (ATP binding cassette subfamily A member 4): ISO from ClinVar PMID:28492532
- Abcb6 (ATP binding cassette subfamily B member 6): ISO from ClinVar PMID:25741868
- Abcc1: ISO from ClinVar | treatment, ISO PMID:35289739
- Abcc2: ISO from ClinVar PMID:25741868
- Abcc6 (ATP binding cassette subfamily C member 6): ISO from ClinVar PMID:12384774; ISO from ClinVar PMID:16086317
- Abcd4 (ATP binding cassette subfamily D member 4): ISO from ClinVar PMID:25741868
- Acat1: ISO from ClinVar PMID:28492532
- Ace: ISO from ClinVar | susceptibility, ISO PMID:20303010
- Aco1: ISO from ClinVar PMID:25741868
- Acot9: ISO from ClinVar PMID:25741868
- Acsl3: ISO from ClinVar; ISO PMID:23936004
- Actg1: ISO from ClinVar PMID:24033266
- Actn4: ISO from ClinVar PMID:25741868
- Acvrl1: ISO from ClinVar PMID:25741868
- Adamts10: ISO from ClinVar PMID:25741868
- Adamts9: ISO from ClinVar PMID:28492532
- Adamtsl4: ISO from ClinVar PMID:32123317
- Adk: ISO from ClinVar PMID:28492532
- Aebp1: ISO from ClinVar PMID:25741868
- Agrn: ISO from ClinVar PMID:25741868
- Ak2: ISO from ClinVar PMID:28492532
- Akap9 (A-kinase anchoring protein 9): ISO from ClinVar PMID:28492532
- Akt1: ISO from ClinVar PMID:25741868
- Alk: ISO from ClinVar PMID:22277784
- Alpk3: ISO from ClinVar PMID:24033266
- Alx4: ISO from ClinVar; ISO PMID:24037716
- Ankh: ISO from ClinVar PMID:25741868
- Ankzf1: ISO from ClinVar PMID:28492532
- Ap4m1: ISO from ClinVar PMID:25741868
- Atm: ISO from ClinVar PMID:11606401
- Atp13a2: ISO from ClinVar PMID:18414213
- Atp7a: ISO from ClinVar PMID:25741868
- Atr: ISO from ClinVar | treatment, ISO PMID:25010037
- Axin1: disease progression, ISO PMID:21496867; ISO PMID:23192643 | treatment, ISO PMID:23915259; ISO PMID:32051824
- Axin2: ISO from ClinVar | susceptibility, ISO PMID:25091576; ISO PMID:28378643
- Bbs9: ISO from ClinVar PMID:25741868
- Bmp2: ISO from ClinVar PMID:21515830
- Braf: ISO from OMIM; ISO from ClinVar PMID:11313766; ISO from ClinVar PMID:15035987; 1 more
- Brca1: ISO from ClinVar PMID:10486320
- Brca2: ISO from ClinVar PMID:10551859
- Brd2: ISO from ClinVar PMID:28492532
- C1qc: ISO from ClinVar PMID:25741868
- C2cd3: ISO from ClinVar PMID:25741868
- C3: ISO from ClinVar PMID:25741868
- C6: ISO from ClinVar PMID:16199547
- Ca12: ISO PMID:22439015
- Cacna1c: ISO from ClinVar PMID:25741868
- Cacna1s: ISO from ClinVar PMID:25741868
- Calr: ISO from ClinVar; ISO PMID:22083347; ISO PMID:24111870 | treatment, ISO PMID:12215887; ISO PMID:26314964; ISO PMID:32161598
- Card11: ISO from ClinVar PMID:25741868
- Card9: ISO from ClinVar PMID:25741868
- Cars2: ISO from ClinVar PMID:25741868
- Casp8: ISO from OMIM; ISO from ClinVar PMID:17450141; ISO from ClinVar PMID:25741868
- Cc2d2a: ISO from ClinVar PMID:25741868
- Ccdc116: ISO PMID:29193083
- Ccdc78: ISO from ClinVar PMID:28492532
- Ccl22: disease progression, ISO PMID:16453150
- Ccng1: treatment, ISO PMID:25472877
- Cd164: ISO from ClinVar | exacerbates, ISO PMID:28903328
- Cd8a: ISO from ClinVar PMID:25741868
- Cdan1: ISO from ClinVar PMID:25741868
- Cdc14a: ISO from ClinVar PMID:24033266
- Cdc73: exacerbates, ISO PMID:29221126
- Cdh1: ISO from ClinVar PMID:17576681
- Cdh23: ISO from ClinVar PMID:24033266
- Cdk20: ISO from ClinVar PMID:25741868
- Cdkn1b: disease progression, IEP PMID:20512841
- Cdkn1c (cyclin-dependent kinase inhibitor 1C): IAGP PMID:20512841 | disease progression, IEP PMID:20512841
- Celsr2 (cadherin, EGF LAG seven-pass G-type receptor 2): ISO from ClinVar PMID:28492532
- Cenpf: ISO from ClinVar PMID:25741868
- Cep104: ISO from ClinVar PMID:25741868
- Cep63 (centrosomal protein 63): ISO from ClinVar PMID:18414213
- Cfap418: ISO from ClinVar PMID:28492532
- Cfh: ISO from ClinVar PMID:25741868
- Cftr: susceptibility, ISO PMID:20116881
- Chd1l: ISO from ClinVar PMID:28492532
- Chd4 (chromodomain helicase DNA binding protein 4): ISO from ClinVar; ISO PMID:25407497 | ameliorates, ISO PMID:30031117
- Chd7: ISO from ClinVar PMID:25741868
- Chek2: ISO from ClinVar; ISO from ClinVar PMID:16883537
- Chrna3: ISO from OMIM; ISO from ClinVar PMID:18385676; ISO PMID:23023782; 1 more | onset, ISO PMID:29416783 | susceptibility, ISO PMID:19491260; ISO PMID:22441734; ISO PMID:23056235; 1 more
- Chrna5: ISO from ClinVar PMID:18618000; ISO PMID:29193083 | susceptibility, ISO from OMIM; ISO PMID:20587604; ISO PMID:21448929; 2 more
- Chrna7: disease progression, ISO PMID:25407004
- Chrnb4: susceptibility, ISO PMID:20587604; ISO PMID:29416783
- Clcn2: ISO from ClinVar PMID:25741868
- Clcn5: ISO from ClinVar PMID:25741868
- Clcnka: ISO from ClinVar PMID:25741868
- Clcnkb: ISO from ClinVar PMID:25741868
- Clptm1l: ISO from ClinVar; ISO PMID:24366883 | disease progression, ISO PMID:27062701 | sexual dimorphism, ISO PMID:21771723 | susceptibility, ISO PMID:21622582; ISO PMID:25422207; ISO PMID:25526467; 1 more
- Cntnap2: ISO from ClinVar PMID:18414213
- Cog6: ISO from ClinVar PMID:28492532
- Col13a1: ISO from ClinVar PMID:25741868
- Col1a1: ISO from ClinVar PMID:11317364
- Col4a2: ISO from ClinVar PMID:22209247
- Col4a5: ISO from ClinVar PMID:10094548
- Col5a2: ISO from ClinVar PMID:25741868
- Col6a1: ISO from ClinVar PMID:25741868
- Col6a2: ISO from ClinVar PMID:12840783
- Col6a5 (collagen type VI alpha 5 chain): sexual dimorphism, ISO PMID:32193401
- Col9a2: ISO from ClinVar PMID:17576681
- Col9a3 (collagen type IX alpha 3 chain): ISO from ClinVar PMID:25741868
- Comt: ISO from ClinVar | susceptibility, ISO PMID:27644662
- Coq8b: ISO from ClinVar PMID:25741868
- Cox10: ISO from ClinVar PMID:22592081
- Cpt1a: ISO from ClinVar PMID:28492532
- Cpt2: ISO from ClinVar PMID:10090476
- Cryba4: ISO from ClinVar PMID:28492532
- Cryz: ISO from ClinVar PMID:25741868
- Csde1: ISO from ClinVar PMID:28492532
- Csf1r: exacerbates, ISO PMID:29323162 | susceptibility, ISO PMID:25144241
- Csmd3: ISO from ClinVar PMID:25741868
- Ctnnb1: treatment, ISO PMID:32051824
- Cubn: ISO from ClinVar PMID:22277662
- Cyc1: ISO from ClinVar PMID:25741868
- Cyp1a1: ISO PMID:16696009
- Cyp24a1: ISO from ClinVar; ISO PMID:16180015; ISO from ClinVar PMID:25741868 | sexual dimorphism, ISO PMID:31264381
- Dab2: ISO from ClinVar | disease progression, ISO PMID:21496867
- Dab2ip (DAB2 interacting protein): sexual dimorphism, ISO PMID:22046421
- Dagla (diacylglycerol lipase, alpha): ISO from ClinVar; ISO PMID:25592173
- Dctn1: ISO from ClinVar PMID:19506225
- Depdc5: ISO from ClinVar PMID:25741868
- Dgat1: ISO from ClinVar PMID:25741868
- Dguok: ISO from ClinVar PMID:17073823
- Dhfr: ISO from ClinVar PMID:28492532
- Dhodh: ISO from ClinVar PMID:25741868
- Diaph3 (diaphanous-related formin 3): ISO from ClinVar PMID:28492532
- Dicer1: ISO from ClinVar PMID:25741868 | exacerbates, ISO PMID:19903759
- Dis3: ISO from ClinVar PMID:25741868
- Dmd: ISO from ClinVar PMID:18583217
- Dmgdh: ISO from ClinVar PMID:25741868
- Dmxl2 (Dmx-like 2): ISO from ClinVar PMID:25741868
- Dnah1: ISO from ClinVar PMID:25741868
- Dnah11: ISO from ClinVar PMID:24033266
- Dnah5: ISO from ClinVar PMID:24033266
- Dnah8: ISO from ClinVar PMID:25741868
- Dnai7 (dynein axonemal intermediate chain 7): ameliorates, ISO PMID:14583591
- Dnajb11: ISO from ClinVar PMID:25741868
- Dnajc6: ISO from ClinVar PMID:25741868
- Dnmt1 (DNA methyltransferase 1): ISO from ClinVar | disease progression, ISO PMID:21496867; ISO PMID:24548441
- Dnmt3a: disease progression, ISO PMID:24548441
- Dnmt3b: ISO from ClinVar | disease progression, ISO PMID:24548441
- Dock8 (dedicator of cytokinesis 8): ISO from ClinVar PMID:17576681
- Dpyd: ISO from ClinVar PMID:10071185
- Drc4: ISO from ClinVar PMID:28492532
- Drd2: ISO from ClinVar PMID:25741868
- Dsg2: ISO from ClinVar PMID:24033266
- Duox2: ISO from ClinVar PMID:17576681
- Dvl3 (dishevelled segment polarity protein 3): ISO PMID:29193083
- Dync1h1: ISO from ClinVar PMID:25741868
- Dync2i2: ISO from ClinVar PMID:28492532
- Dync2li1: ISO from ClinVar PMID:25741868
- Dysf: ISO from ClinVar PMID:25741868
- Egfr: ISO from ClinVar PMID:1111234672; ISO from ClinVar PMID:15118073 | susceptibility, ISO from OMIM
- Egln3: ISO from ClinVar PMID:25741868
- Eif2ak4: ISO from ClinVar PMID:28492532
- Eif2b3: ISO from ClinVar PMID:25741868
- Eln: ISO from ClinVar PMID:17576681
- Eogt: ISO from ClinVar PMID:25741868
- Ep300: ISO from ClinVar PMID:15706485
- Erbb2 (erb-b2 receptor tyrosine kinase 2): ISO from OMIM; ISO from ClinVar PMID:25741868
- Ercc5: susceptibility, ISO PMID:10910954
- Ercc6: ISO from OMIM; ISO from ClinVar PMID:10196384; ISO from ClinVar PMID:10447254; 1 more | disease progression, ISO PMID:17855454 | susceptibility, ISO PMID:10910954; ISO PMID:17854076
- Esco2: severity, ISO PMID:33573689
- Exo1: ISO from ClinVar PMID:28492532
- Ext1: ISO from ClinVar PMID:25741868
- Ezh2: ISO from ClinVar | susceptibility, ISO PMID:19901851
- Fanca: ISO from ClinVar; ISO from ClinVar PMID:15643609
- Faslg: ISO from OMIM; ISO from ClinVar PMID:15937082; ISO from ClinVar PMID:17605793
- Fasn: ISO from ClinVar PMID:25741868
- Fat1: ISO from ClinVar PMID:25741868
- Fat2: ISO from ClinVar PMID:28492532
- Fdxr: ISO from ClinVar PMID:25741868
- Fgf9 (fibroblast growth factor 9): ISS from MouseDO
- Fkbp10: ISO from ClinVar PMID:25741868
- Foxa1: disease progression, ISO PMID:31221478
- Foxm1: ISS from MouseDO
- Fras1: ISO from ClinVar PMID:25741868
- Frem1: ISO from ClinVar PMID:25736269
- Fus: ISO from ClinVar PMID:28492532
- Fut7: ISO PMID:29228607
- Ganab: ISO from ClinVar PMID:25741868
- Gata1: ISO PMID:28814673
- Gc: disease progression, ISO PMID:22556021
- Gck: ISO from ClinVar PMID:27269892
- Gnb4: ISO from ClinVar PMID:25741868
- Gpc3: ISO from ClinVar PMID:25741868
- Gpd1: ISO from ClinVar PMID:28492532
- Gpt2: ISO from ClinVar PMID:25741868
- Gpx1: ISO PMID:16615267 | exacerbates, ISO PMID:32850411 | susceptibility, ISO PMID:11103801; ISO PMID:15192016; ISO PMID:23516596
- Gpx3: treatment, ISO PMID:26767034; ISO PMID:33255360
- Grhl2: ISO from ClinVar PMID:24033266
- Gstm1: resistance, ISO PMID:19428374
- Gstt1: susceptibility, ISO PMID:20542754
- Gucy2c: ISO from ClinVar PMID:25741868
- Hace1 (HECT domain and ankyrin repeat containing, E3 ubiquitin protein ligase 1): ISO from ClinVar PMID:25741868
- Hal (histidine ammonia lyase): ISO from ClinVar PMID:28492532
- Hbb-b1: ISO PMID:40496615 | disease progression, ISO PMID:40496615 | treatment, ISO PMID:38679728
- Hibch: ISO from ClinVar PMID:25741868
- Hip1: ISO from ClinVar PMID:25741868
- Hivep1: ISO from ClinVar PMID:28492532
- Hk1: ISO from ClinVar PMID:25741868
- Hnrnpl: ISO from ClinVar | severity, ISO PMID:20972334
- Homer2 (homer scaffold protein 2): ISO from ClinVar PMID:25741868
- Hp: IEP PMID:19794824
- Hps1: ISO from ClinVar PMID:25741868
- Hps5: ISO from ClinVar PMID:25741868
- Hs3st2: ISO PMID:12527896
- Hsd17b4: ISO from ClinVar PMID:25741868
- Hspg2: ISO from ClinVar PMID:25741868
- Htra1: ISO from ClinVar PMID:25741868
- Hyal2: ISO from ClinVar PMID:25741868
- Idh2: ISO PMID:30128035
- Ifih1: ISO from ClinVar PMID:25741868
- Ift81: ISO from ClinVar PMID:25741868
- Igsf10: ISO from ClinVar PMID:25741868
- Il12rb1: ISO from ClinVar PMID:28492532
- Il1r2: susceptibility, ISO PMID:30895747
- Il1rn: ISO from ClinVar PMID:25741868
- Il23r: ISO from ClinVar PMID:28492532
- Inf2: ISO from ClinVar PMID:23515051
- Invs: ISO from ClinVar PMID:25741868
- Ireb2: ISO PMID:20405006 | susceptibility, ISO PMID:26310313; ISO PMID:28453699
- Irf1: ISO from OMIM
- Irs4: treatment, ISO PMID:33894221
- Itga3: ISO from ClinVar PMID:25741868
- Itga4: ISO from ClinVar PMID:25741868
- Itpr1: ISO from ClinVar PMID:25741868
- Jag2 (jagged canonical Notch ligand 2): ISO from ClinVar PMID:25741868
- Jak3: ISO from ClinVar PMID:25741868
- Jph2: ISO from ClinVar PMID:24033266
- Kat6a: ISO from ClinVar PMID:28492532
- Kcnd3: ISO from ClinVar PMID:11310586
- Kdm4a (lysine demethylase 4A): ISO from ClinVar; ISO PMID:23168260
- Kdm4b: ISO from ClinVar; ISO PMID:21930796
- Kdm6a: ISO from ClinVar | exacerbates, ISO PMID:29632194
- Kif1c: ISO from ClinVar PMID:25741868
- Kif26b: ISO from ClinVar PMID:25741868
- Kit: ISO from ClinVar PMID:25741868
- Kmt2d: ISO from ClinVar PMID:25741868
- Knl1: ISO from ClinVar PMID:25741868
- Kras: ISO from OMIM; ISO from ClinVar PMID:11668624; ISO from ClinVar PMID:11745231; 2 more
- Lama1: ISO from ClinVar PMID:16199547
- Lama2: ISO from ClinVar PMID:12552556
- Lama4: ISO from ClinVar PMID:17576681
- Lama5: ISO from ClinVar PMID:18594871; ISO from ClinVar PMID:25741868
- Lamb2: ISO from ClinVar PMID:20556798
- Large1: ISO from ClinVar PMID:25741868
- Lck: ISO from ClinVar PMID:25741868
- Lhx8: ISO from ClinVar PMID:25741868
- Lig1: ISO from ClinVar PMID:24033266
- Lman1: ISO from ClinVar PMID:25741868
- Lpl: ISO from ClinVar PMID:25741868
- Lrp10: ISO from ClinVar PMID:25741868
- Lrp1b: ISO from ClinVar | severity, ISO PMID:33219256
- Lrp2: ISO from ClinVar PMID:25741868
- Lrp5: ISO from ClinVar PMID:15024691
- Lztr1: ISO from ClinVar PMID:16199547
- Map2k4: ISO from ClinVar | ameliorates, ISO PMID:20554746
- Map3k6: ISO from ClinVar PMID:25741868
- Map3k8: ISO from OMIM; ISO from ClinVar PMID:25741868 | exacerbates, ISO PMID:26300007
- Mat2a: treatment, ISO PMID:34258296
- Mbd1: ISO from ClinVar | susceptibility, ISO PMID:16284366; ISO PMID:18668384
- Mbd4: susceptibility, ISO PMID:18495292
- Mbl2: susceptibility, ISO PMID:19959685
- Mcl1 (MCL1 apoptosis regulator, BCL2 family member): ISO PMID:21887682; ISO PMID:28776569 | ameliorates, ISO PMID:31662324
- Mef2d: treatment, ISO PMID:25472877
- Megf8: ISO from ClinVar PMID:28492532
- Mfap5: ISO from ClinVar PMID:25741868
- Mfn2: ISO from ClinVar PMID:16043786
- Mir122: treatment, ISO PMID:25472877
- Mir127: ISO PMID:20237410
- Mir136: ISO PMID:20237410 | ameliorates, ISO PMID:34258296
- Mir152: ISO PMID:26958084
- Mir193a: ISO PMID:27669434 | ameliorates, ISO PMID:27821145; ISO PMID:29183007 | treatment, ISO PMID:35289739
- Mir196a2: ISO PMID:39888730
- Mir205: ISO PMID:20237410
- Mir21: ISO PMID:22638884 | ameliorates, ISO PMID:22618808
- Mir222: ameliorates, ISO PMID:26909602
- Mir31 (microRNA 31): ISO PMID:20237410 | disease progression, ISO PMID:25765717
- Mir337: ISO PMID:20237410
- Mir410: ISO PMID:20237410
- Mir431: ISO PMID:20237410
- Mir98: treatment, ISO PMID:35289739
- Mirlet7bhg: susceptibility, ISO PMID:26199339
- Mki67: ameliorates, ISO PMID:29183007
- Mlh1: ISO from ClinVar; ISO PMID:21093954 | susceptibility, ISO PMID:25252909
- Mmaa: ISO from ClinVar PMID:25741868
- Mmp1: ISO PMID:15718477; ISO PMID:19963114 | susceptibility, ISO PMID:11691799
- Mmp13: ISO from ClinVar PMID:16199547
- Mmp19: ISO from ClinVar PMID:25741868
- Mmp3 (matrix metallopeptidase 3): ISO from ClinVar; ISO PMID:20216542
- Mocs1: ISO from ClinVar PMID:28492532
- Morc2: ISO from ClinVar PMID:25741868
- Mpo (myeloperoxidase): ISO PMID:15718477
- Mpzl2: ISO from ClinVar PMID:25741868
- Mpzl3: ISO PMID:29193083
- Mrpl3: ISO from ClinVar PMID:25741868
- Msh2: ISO from ClinVar | susceptibility, ISO PMID:25252909
- Msh3: ISO from ClinVar PMID:28492532
- Msh6: ISO from ClinVar PMID:25741868
- Mtr: ISO from ClinVar PMID:28492532
- Mvd (mevalonate diphosphate decarboxylase): ISO from ClinVar PMID:25741868
- Myc: treatment, ISO PMID:32051824
- Myd88: exacerbates, ISO PMID:22938463
- Myh11: ISO from ClinVar PMID:25741868
- Myh14: ISO from ClinVar PMID:24033266
- Myh3: ISO from ClinVar PMID:25741868
- Myh9: ISO from ClinVar PMID:25741868
- Mylk: ISO from ClinVar PMID:25741868
- Myo15a: ISO from ClinVar PMID:28492532
- Myo16: ISO from ClinVar PMID:25741868
- Myo7a: ISO from ClinVar PMID:24033266
- Myoz2: ISO from ClinVar PMID:25741868
- Nat2: susceptibility, ISO PMID:19558213
- Nbea: ISO from ClinVar PMID:25741868
- Ncoa6 (nuclear receptor coactivator 6): ISO PMID:10567404
- Ndrg1: ISO from ClinVar PMID:25741868
- Ndufa9: ISO from ClinVar PMID:28492532
- Ndufs2: ISO from ClinVar PMID:17576681
- Ndufv1: ISO from ClinVar PMID:28492532
- Ndufv3: ISO from ClinVar PMID:24033266
- Nebl: ISO from ClinVar PMID:28492532
- Nek9: ISO from ClinVar PMID:16199547
- Nf1: ISO from ClinVar PMID:10712197
- Nfkb1: ISO from ClinVar | disease progression, ISO PMID:26300007 | exacerbates, ISO PMID:26300007
- Nfkb2: ISO from ClinVar PMID:24033266
- Nfkbia: susceptibility, ISO PMID:26870106
- Nipbl: ISO from ClinVar; ISO from ClinVar PMID:25741868
- Nod2: ISO from ClinVar PMID:11875755 | susceptibility, ISO PMID:16267612
- Nos2: ISO PMID:24408018
- Nphp1: ISO from ClinVar PMID:25741868
- Nprl3 (NPR3-like, GATOR1 complex subunit): ISO from ClinVar PMID:25741868
- Nr3c2: ISO from ClinVar PMID:25741868
- Nsun2: ISO from ClinVar; ISO from ClinVar PMID:25741868
- Nup155 (nucleoporin 155): ISO from ClinVar PMID:25741868
- Nus1: ISO from ClinVar PMID:28492532
- Ogdh: ISO from ClinVar PMID:28492532
- Osbpl2: ISO from ClinVar PMID:24033266
- Otof: ISO from ClinVar PMID:24033266
- Otog: ISO from ClinVar PMID:25741868
- Otx1: ISO from ClinVar PMID:28492532
- P2rx2: ISO from ClinVar PMID:24033266
- P3h1 (prolyl 3-hydroxylase 1): ISO from ClinVar PMID:25741868
- P3h2: ISO from ClinVar PMID:28492532
- Pacs1: ISO from ClinVar PMID:25741868
- Pacs2: ISO from ClinVar PMID:25741868
- Palb2: ISO from ClinVar PMID:17200668
- Pank2: ISO from ClinVar PMID:25741868
- Pccb: ISO from ClinVar PMID:25741868
- Pdgfrb (platelet derived growth factor receptor beta): ISO from ClinVar PMID:25741868
- Pex6: ISO from ClinVar PMID:25741868
- Pgap1: ISO from ClinVar PMID:24784135
- Phgdh: ISO from ClinVar PMID:25741868
- Phka2 (phosphorylase kinase regulatory subunit alpha 2): ISO from ClinVar PMID:17689125
- Phkg2: ISO from ClinVar PMID:28492532
- Phyh: ISO from ClinVar PMID:17576681
- Pigg: ISO from ClinVar PMID:25741868
- Pik3ca: ISO from OMIM; ISO from ClinVar PMID:17376864; ISO from ClinVar PMID:19366826
- Pkd1: ISO from ClinVar PMID:25741868
- Pkhd1: ISO from ClinVar PMID:25741868
- Plcg1: ISO from ClinVar | exacerbates, ISO PMID:33077911
- Plcg2: ISO from ClinVar PMID:28492532
- Plec: ISO from ClinVar; ISO from ClinVar PMID:18414213
- Pml: ISO from ClinVar | ameliorates, ISO PMID:25486572
- Pms2: ISO from ClinVar PMID:23709753
- Pnpla8: ISO from ClinVar PMID:25741868
- Pole: ISO from ClinVar PMID:25741868 | severity, ISO PMID:17855454
- Polr3a: ISO from ClinVar PMID:25741868
- Pomt1: ISO from ClinVar PMID:18414213
- Pot1: ISO from ClinVar; ISO PMID:19285750; ISO PMID:27459707; 1 more
- Ppib: ISO from ClinVar PMID:25741868
- Ppp2r1b (protein phosphatase 2 scaffold subunit A beta): ISO from ClinVar; ISO from OMIM
- Prdm1 (PR/SET domain 1): disease progression, ISO PMID:28378641
- Prepl: ISO from ClinVar PMID:25741868
- Prkar1a (protein kinase cAMP-dependent type I regulatory subunit alpha): ISO from ClinVar PMID:25741868
- Prkn: ISO from OMIM; ISO from ClinVar PMID:10072423
- Pstpip1: ISO from ClinVar PMID:28492532
- Ptch1: ISO from ClinVar PMID:28492532
- Ptgs2: IMP PMID:21303331
- Pts: ISO from ClinVar PMID:28492532
- Pycr1: ISO from ClinVar PMID:19576563
- Pyroxd1: ISO from ClinVar PMID:25741868
- Rac1 (Rac family small GTPase 1): ISO from ClinVar | treatment, ISO PMID:27299748
- Rad52: ISO from ClinVar | susceptibility, ISO PMID:18449888; ISO PMID:22382497
- Rapsn: ISO from ClinVar PMID:25741868
- Rb1: ISO from ClinVar PMID:25741868
- Rbfox1: ISO from ClinVar PMID:25741868
- Rbm10: ISO from ClinVar | onset, ISO PMID:33219256
- Recql: ISO PMID:18422747
- Recql4: ISO from ClinVar PMID:17576681
- Reln: ISO from ClinVar PMID:25741868
- Rgs6: ISO from ClinVar PMID:25741868
- Rictor: ISO from ClinVar; ISO PMID:26370156
- Rig1: ISO from ClinVar PMID:25741868
- Rnaseh1 (ribonuclease H1): ISO from ClinVar PMID:25741868
- Rnaset2: ISO from ClinVar; ISO PMID:29193083
- Robo1: ISO from ClinVar; ISS from MouseDO
- Rpgrip1l (Rpgrip1-like): ISO from ClinVar PMID:18414213
- Rpl26: ISO from ClinVar PMID:25741868
- Rtel1: ameliorates, ISO PMID:27765928 | susceptibility, ISO PMID:27765928
- Rubcn: ISO from ClinVar PMID:25741868
- Runx1: ISO from ClinVar PMID:25741868
- Ryr2: ISO from ClinVar PMID:24033266
- Sacs: ISO from ClinVar PMID:19779133
- Samd11: ISO from ClinVar PMID:25741868
- Scarb1: ISO from ClinVar PMID:25741868
- Scn1a: ISO from ClinVar PMID:14738421
- Scn4a: ISO from ClinVar PMID:25741868
- Sec24d: ISO from ClinVar PMID:25741868
- Septin9: ISO from ClinVar PMID:25741868
- Serac1: ISO from ClinVar PMID:25741868
- Serpina1 (serpin family A member 1): ISO from ClinVar PMID:24033266
- Serpinh1: ISO from ClinVar PMID:25741868
- Serpini1: ISO from ClinVar PMID:25741868
- Setdb1 (SET domain bifurcated histone lysine methyltransferase 1): ISO from ClinVar | severity, ISO PMID:23770855
- Sftpb: ISO from ClinVar; ISO PMID:24248694 | disease progression, ISO PMID:28743125
- Shox2: ISO PMID:25331797
- Slc17a5: ISO from ClinVar PMID:25741868
- Slc19a1: ISO from ClinVar PMID:15457444
- Slc19a2 (solute carrier family 19 member 2): ISO from ClinVar PMID:10391221

Identifier: DOID:1324
Synonyms: cancer of lung; cancer of the lung; lung cancers; MAP3K8-RELATED CONDITION; PPP2R1B-RELATED CONDITION; pulmonary cancer
Parent terms: is a respiratory system cancer; is a Lung Neoplasms
Child terms with annotated genes: bronchus cancer (2284); lung carcinoma (2293); pulmonary blastoma (5); adenosquamous lung carcinoma (1); pulmonary neuroendocrine tumor (2); lung metastasis (32)
